Organism: Mus musculus
Source: miEAA, miRPathDB GO Biological process mature

microRNAs (5):
mmu-miR-378b, mmu-miR-3964, mmu-miR-471-3p, mmu-miR-1b-3p, mmu-miR-151-3p

microRNA set: cell-cell signaling
